Organism: Xenopus tropicalis
Source: Gene Ontology annotations
Aspect: biological process
Evidence codes: IBA biological aspect of ancestor

Genes annotated directly (1):
- crhbp (corticotropin releasing hormone binding protein): involved in, IBA

GO term: negative regulation of corticotropin secretion
Any process that stops, prevents, or reduces the frequency, rate or extent of the regulated release of corticotropic hormone from a cell.
Identifier: GO:0051460
Synonyms: down regulation of adrenocorticotropin secretion; down-regulation of adrenocorticotropin secretion; downregulation of adrenocorticotropin secretion; negative regulation of ACTH secretion; negative regulation of adrenocorticotropic hormone secretion; negative regulation of adrenocorticotropin secretion
Parent terms: is a negative regulation of multicellular organismal process; is a regulation of corticotropin secretion; is a negative regulation of peptide hormone secretion
Regulates: negatively regulates corticotropin secretion
